Organism: Homo sapiens
Source: Harmonizome dataset GO Molecular Function Annotations 2025
Set type: molecular function
Association: gene-molecular function associations from curated gene annotations
Measurement: association by literature curation

Genes (22):
ATAD2B, BAZ2A, BRD2, BRD3, BRD4, BRD7, BRD9, BRDT, CARM1, DPF2, EP300, KMT2A, MLLT1, MLLT3, PHIP, PSME4, TAF1L, TRIM24, YEATS4, ZMYND8, ZZEF1, ZZZ3

Gene set: acetylation-dependent protein binding
Link: http://amigo.geneontology.org/amigo/term/GO:0140033
